Organism: Rattus norvegicus
Source: Rat Genome Database disease ontology annotations
Evidence codes: ISO sequence orthology

Genes annotated directly (1):
- Sdhd (succinate dehydrogenase complex subunit D): ISO from OMIM; ISO from ClinVar PMID:12000816

Disease: Mitochondrial Complex II Deficiency Nuclear Type 3
Identifier: DOID:9003007
Synonyms: MC2DN3; MITOCHONDRIAL COMPLEX 2 DEFICIENCY, NUCLEAR TYPE 3
Parent terms: is a mitochondrial complex II deficiency
